# Acute Anterior Uveitis

Organism: Homo sapiens
Source: Rat Genome Database disease ontology annotations
Evidence codes: IAGP association of genotype and phenotype; IEP expression pattern

Having a sudden onset, sharp rise, and short course of anterior uveitis.

Genes annotated directly (2):
- HLA-B (major histocompatibility complex, class I, B): IAGP PMID:12198697
- CCL2 (C-C motif chemokine ligand 2): severity, IEP PMID:9426952

Further genes annotated to more specific terms (4):
AKR1B1, IL1RN, SERPINF1, THBD

Identifier: DOID:9001606
Synonyms: AAU
Parent terms: is a anterior uveitis; is a Acute Uveitis
Child terms with annotated genes: Endotoxin-Induced Uveitis (5)
